# POLH

Organism: Homo sapiens
Source: miEAA, miRTarBase mature

microRNAs (10):
hsa-miR-135a-5p, hsa-miR-135b-5p, hsa-miR-183-5p, hsa-miR-2053, hsa-miR-3152-3p, hsa-miR-3662, hsa-miR-383-3p, hsa-miR-5197-5p, hsa-miR-569, hsa-miR-8066
